# membrane to membrane docking

Organism: Homo sapiens
Source: Gene Ontology annotations
Aspect: biological process
Evidence codes: IDA direct assay; IEP expression pattern

The initial attachment of a membrane to a target membrane, mediated by proteins protruding from the two membranes. Docking requires only that the membranes come close enough for the proteins to interact and adhere.

Genes annotated directly (5):
- EZR (ezrin): involved in, IEP PMID:12082081
- ICAM1 (intercellular adhesion molecule 1): involved in, IEP PMID:12082081
- MSN (moesin): involved in, IEP PMID:12082081
- ROCK1 (Rho associated coiled-coil containing protein kinase 1): involved in, IDA PMID:12082081
- VCAM1 (vascular cell adhesion molecule 1): involved in, IEP PMID:12082081

Identifier: GO:0022614
Synonyms: membrane-membrane docking
Parent terms: is a membrane docking
